cornea development in camera-type eye
Mus musculus, Gene Ontology annotations

The progression of the cornea over time, from its formation to the mature structure. The cornea is the transparent structure that covers the anterior of the eye.

Identifier: GO:0061303
Parent terms: is a animal gross anatomical part developmental process; part of camera-type eye development
Child terms with annotated genes: avascular cornea development in camera-type eye (2)
Aspect: biological process
Evidence codes: IEA electronic annotation; IMP mutant phenotype; ISO sequence orthology

Genes annotated directly (10):
- Tfap2a (transcription factor AP-2, alpha): acts upstream of or within, IMP (results in development of cornea epithelium) PMID:16186342; IMP (results in development of cornea stroma) PMID:16186342
- Sox11 (SRY (sex determining region Y)-box 11): involved in, IMP PMID:18423449
- Kera (keratocan): acts upstream of or within, IMP PMID:10802664
- Prickle1 (prickle planar cell polarity protein 1): involved in, IMP PMID:29450535
- Adamts9 (ADAM metallopeptidase with thrombospondin type 1 motif 9): acts upstream of or within, IMP PMID:27687499
- Limk2 (LIM domain kinase 2): acts upstream of or within, IMP PMID:26234751
- Krt12 (keratin 12): acts upstream of or within, IMP PMID:8977471 | involved in, IMP PMID:26758872; ISO
- Pax6 (paired box 6): involved in, IEA; ISO
- Twist2 (twist basic helix-loop-helix transcription factor 2): acts upstream of or within, IMP (results in development of cornea stroma) PMID:20574024
- Foxe3 (forkhead box E3): involved in, IMP PMID:17064680

Further genes annotated to more specific terms (2):
- Angptl7 (angiopoietin-like 7)
- Gsdma3 (gasdermin A3)
